TG(16:0/20:2n6/o-18:0)
Homo sapiens, Harmonizome dataset HMDB Metabolites of Enzymes

Link: http://www.hmdb.ca/metabolites/HMDB44332
Set type: metabolite
Association: protein-metabolite associations by manual literature curation
Measurement: association by literature curation

Genes (34):
APOA1, APOA4, APOA5, APOB, APOC3, APOE, CD36, CEL, CES1, CETP, CPT1A, CPT1B, CPT2, DGAT1, DGAT2, LIPA, LIPC, LIPE, LIPF, LIPG, LPL, MGLL, MOGAT1, MOGAT2, MOGAT3,
MTTP, P4HB, PLB1, PNLIP, PNLIPRP1, PNLIPRP2, PNPLA3, PNPLA4, SLC27A1
